Organism: Rattus norvegicus
Source: Gene Ontology annotations
Aspect: biological process
Evidence codes: IEA electronic annotation; IEP expression pattern; ISO sequence orthology; ISS sequence or structural similarity

Genes annotated directly (7):
- Adamts13 (ADAM metallopeptidase with thrombospondin type 1 motif, 13): involved in, IEP PMID:18433458
- Arg1 (arginase 1): involved in, IEP PMID:14618299
- Arg2 (arginase 2): involved in, IEP PMID:14618299
- Gata3 (GATA binding protein 3): acts upstream of or within, ISO | involved in, ISO
- Il24 (interleukin 24): involved in, IEP PMID:12182458
- Rufy4 (RUN and FYVE domain containing 4): involved in, IEA; ISO
- Xbp1 (X-box binding protein 1): involved in, ISS; ISO

Genes annotated directly: acts upstream of or within, ISO (16):
Alad, Cdk4, Coro1a, Fasn, Hsp90ab1, Hspa5, Impdh2, Keap1, Mcm2, Mrc1, Nfil3, Pml, Rpl3, Rplp0, Rps2, Tuba1b

Genes annotated directly: involved in, ISO (5):
Xcl1, Tcf7, Shpk, Lef1, Dcstamp

Further genes annotated to more specific terms (6):
Il4, Il4r, Jak1, Jak3, Stat5a, Stat6

GO term: cellular response to interleukin-4
Any process that results in a change in state or activity of a cell (in terms of movement, secretion, enzyme production, gene expression, etc.) as a result of an interleukin-4 stimulus.
Identifier: GO:0071353
Synonyms: cellular response to IL-4
Parent terms: is a response to interleukin-4; is a cellular response to cytokine stimulus
Child terms with annotated genes: interleukin-4-mediated signaling pathway (6)
